HT29
Homo sapiens, Enrichr library NCI-60 Cancer Cell Lines

Set type: genes highly expressed in a cancer cell line relative to other lines
Resource: http://biogps.org/downloads/

Genes (456):
ACAA1, ACADL, ACOX1, ACSL5, ACTL6A, ACTN3, ACTR3B, ADAM22, ADCY1, ADH1B, ADRB3, AFG2B, AGFG2, AGL, AGO2, AGXT, AIMP1, AIRIM, AKR7A3, ALMS1, AMACR, ANKS1B, ANP32A, ANP32CP, ANXA10,
ANXA11, APC2, API5, AQP6, ARHGAP32, ARHGAP6, ARHGEF12, ASCL1, ATAD2, ATP10A, ATP11B, ATP2B3, ATP5MG, ATP6V1B1, AVPR1A, BAZ2A, BCAS1, BCAT2, BCKDHB, BICDL1, BMP4, BPNT1, BRAP, BRCA2, BRCC3,
C2orf68, C3orf52, CABP2, CACYBP, CALCA, CALCR, CALML4, CAPN11, CARD9, CASP6, CBX3, CCAR2, CCDC198, CCL13, CD163, CD24, CD2AP, CD58, CD82, CD84, CDHR2, CDK10, CDK8, CDKL5, CEACAM7,
CELA3A, CEP131, CEP83, CERS6, CFAP74, CFHR5, CHEK1, CHRNA10, CHRNA4, CHRNE, CLTB, CLXN, COL4A3, COQ7, CPA1, CPNE6, CPT1A, CREBZF, CREM, CRP, CSH1, CUL4A, CYB5A, CYFIP1, CYP2W1,
CYP3A5, CYRIB, DCP2, DDX52, DENND4C, DERL1, DFFB, DGCR8, DGKQ, DHRS11, DHX15, DNAJB12, DOCK6, DOP1A, DPYS, DSCC1, E2F8, EED, EEF1AKMT2, EI24, EIF1AX, EIF3H, EIF3J, EIF4E, EIF4E2,
EIF5B, ENOPH1, EP300, EPCAM, EPO, EPPIN, EPS15L1, EPS8L1, ESF1, ESRRB, ETS2, EXOG, EXOSC8, F11R, F2RL3, F5, FAM149A, FAM204A, FANCL, FBXO22, FCGR2C, FCN1, FETUB, FFAR2, FGF9,
FGFR2, FGL2, FLCN, FOXD2, FOXE3, FPR3, FRY, FUBP1, FUT4, GALNT12, GALNT3, GATA2, GCC2, GCNT3, GGCT, GIPC2, GPT, GPX2, GRB14, GRK4, GSPT1, GTF3A, GZMM, H1-1, H4C2,
HIPK3, HMGB1, HOOK1, HOXA10, HOXD1, HRH3, HRH4, HS3ST1, HSDL2, HSPA4, HSPA8, HSPE1, HSPH1, HTATIP2, ID2B, IFNW1, IFT54, IGSF6, IL12RB1, IL22RA1, IL5RA, INSL3, INTS15, INVS, JPH3,
JRKL, KDM4C, KIF25, KLF12, KLF5, KLHL22, KLHL4, KLK10, KLK11, KLK6, KPLCE, KRT20, KRT7, KRT8, KRT8P12, LAMP1, LBX1, LCN1, LGALS4, LGR4, LIME1, LIN7C, LINC00588, LIPF, LMNB1,
LOC100134017, LOC220077, LOC441453, LOC652493, LOC728361, LOC729799, LRP8, LRRFIP1, LUC7L2, LY6G6E, LYPLA1, LYZ, MAGEB4, MAP3K5, MAP7, MAPK13, MGC2752, MIR622, MKRN2, MLEC, MMP20, MMP7, MNS1, MPHOSPH9, MPZL2,
MRPL13, MRPS11, MRPS12, MRTFA, MTAP, MTMR1, MTMR2, MUSK, MYCBP, MYO1B, MYO6, NAA15, NAA40, NAA50, NANOG, NAT8B, NAV3, NCBP1, NDUFAF7, NECTIN1, NHLH2, NME8, NOP14-AS1, NOVA2, NOX1,
NPBWR2, NR2E3, NRF1, NSDHL, NTAQ1, NUDT15, NUDT4, NUP160, NUP62CL, OGG1, OR11A1, OR7A17, OSBPL10, PACRG, PARP4, PARPBP, PATJ, PCCA, PCDHA2, PCDHA5, PCDHA6, PCYT1B, PDPK1, PDZD8, PEX7,
PHLDA2, PHLDB1, PIK3C2A, PITX3, PLAAT3, PLCB3, PLCH1, PLS1, PNPLA2, POF1B, POFUT1, POLR1G, POMP, PPA2, PRELID3B, PRM1, PROM1, PSMA7, PSMD11, PSPC1, PTGDR2, PTMA, PTMS, PTPRO, PYY,
QTRT2, RAB11A, RAB35, RAB40C, RAD21, RAE1, RANBP1, RBM12, RBM25, RBM47, REN, RERE, RFC3, RFXAP, RHOT1, RNF128, RNF17, RNF2, RNF43, RNF6, ROCK2, RPL21, RPL23, RPL24, RXFP3,
S100A7, S100A8, SAG, SBSPON, SCAND2P, SCGB1D1, SCN11A, SCRIB, SCT, SDHAF1, SDHD, SEC14L3, SEH1L, SERP1, SERPINA1, SERPINA2, SERPINB1, SFTPB, SIK2, SKIL, SLC12A2, SLC16A5, SLC1A1, SLC24A1, SLC25A30,
SLC25A4, SLC27A2, SLC35A1, SLC44A4, SLITRK2, SLTM, SMAD6, SMARCA2, SMIM2, SNAPC5, SNCG, SNX1, SP2, SPATA31F2P, SRSF1, SRSF10, SS18L1, ST3GAL1, ST3GAL4, STK38L, STK39, SYNM, TADA3, TAF2, TAF4,
TANK, TBC1D30, TBL1Y, TBX1, TCF3, TEKT2, TFAM, TFDP1, TGM1, THAP3, TM4SF4, TMC5, TMEM80, TNFSF15, TNXB, TOP1, TOX3, TPPP3, TPSAB1, TRA2A, TRAPPC9, TRIM31, TRPC5, TRPM1, TSFM,
TSPAN1, TSPAN8, TTF2, TTLL5, UBE3A, UBR4, UGT8, UPF2, USP12, USP3, UTF1, UTP25, VAC14, VNN1, VSX1, VWA8, WDR55, WNT11, WNT6, XRCC4, XRCC6, ZBTB33, ZNF280D, ZNF468, ZNF493,
ZNF552, ZNF587, ZNF639, ZNF710, ZNF814, ZZEF1
